Organism: Danio rerio
Source: Gene Ontology annotations
Aspect: cellular component
Evidence codes: IEA electronic annotation

Genes annotated directly (1):
- lama5 (laminin subunit alpha 5): part of, IEA

GO term: laminin-523 trimer
A laminin complex composed of alpha5, beta2 and gamma3 polypeptide chains.
Identifier: GO:1990340
Synonyms: laminin-15 complex; laminin-523
Parent terms: is a laminin trimer
